microRNA set: PML body (GO:0016605)
Species: Homo sapiens
Database: miEAA, GO Annotations indirect mature

microRNAs (1266):
hsa-miR-4662b, hsa-miR-150-3p, hsa-miR-627-3p, hsa-miR-452-3p, hsa-miR-1245b-3p, hsa-miR-493-3p, hsa-miR-211-3p, hsa-miR-3935, hsa-miR-503-5p, hsa-miR-3622b-3p, hsa-miR-6747-3p, hsa-miR-181b-5p, hsa-miR-514b-3p, hsa-miR-6804-5p, hsa-miR-223-3p, hsa-miR-3688-3p, hsa-miR-20a-5p, hsa-miR-7-2-3p, hsa-miR-548bb-5p, hsa-miR-3670, hsa-miR-4693-3p, hsa-miR-145-5p, hsa-miR-4494, hsa-miR-605-5p, hsa-miR-6790-3p,
hsa-miR-5193, hsa-miR-6716-5p, hsa-miR-1234-3p, hsa-miR-146a-5p, hsa-miR-646, hsa-miR-1305, hsa-miR-6838-5p, hsa-miR-6895-3p, hsa-miR-650, hsa-miR-940, hsa-miR-187-3p, hsa-miR-519a-3p, hsa-miR-339-5p, hsa-miR-4425, hsa-miR-484, hsa-miR-6736-5p, hsa-miR-617, hsa-miR-6824-5p, hsa-miR-548a-5p, hsa-miR-519b-3p, hsa-miR-4717-3p, hsa-miR-4292, hsa-miR-6127, hsa-miR-4723-5p, hsa-miR-513c-5p,
hsa-miR-216a-5p, hsa-miR-624-5p, hsa-miR-1229-3p, hsa-miR-6754-5p, hsa-miR-99a-5p, hsa-miR-764, hsa-miR-6853-5p, hsa-miR-6796-5p, hsa-miR-30a-3p, hsa-miR-302d-3p, hsa-miR-6801-3p, hsa-miR-328-3p, hsa-miR-27a-3p, hsa-miR-143-5p, hsa-miR-4753-3p, hsa-miR-4735-5p, hsa-miR-3620-3p, hsa-miR-644a, hsa-miR-3192-5p, hsa-miR-6511a-5p, hsa-miR-3666, hsa-miR-3680-3p, hsa-miR-188-5p, hsa-miR-6785-5p, hsa-miR-181b-2-3p,
hsa-miR-4478, hsa-miR-1281, hsa-miR-576-5p, hsa-miR-107, hsa-miR-892c-3p, hsa-miR-8068, hsa-miR-608, hsa-miR-4700-5p, hsa-miR-378f, hsa-miR-711, hsa-miR-3925-5p, hsa-miR-4684-5p, hsa-miR-448, hsa-miR-16-5p, hsa-miR-6504-3p, hsa-miR-6842-5p, hsa-miR-3187-3p, hsa-miR-1203, hsa-miR-3658, hsa-miR-454-3p, hsa-miR-30a-5p, hsa-miR-559, hsa-miR-579-3p, hsa-miR-4713-5p, hsa-miR-526b-3p,
hsa-miR-100-5p, hsa-miR-4664-3p, hsa-miR-3908, hsa-miR-877-3p, hsa-miR-183-5p, hsa-miR-92a-3p, hsa-miR-302b-3p, hsa-miR-383-5p, hsa-miR-29c-3p, hsa-miR-1468-3p, hsa-miR-924, hsa-miR-889-3p, hsa-miR-615-3p, hsa-miR-1200, hsa-miR-6891-5p, hsa-miR-7161-3p, hsa-miR-193a-3p, hsa-miR-223-5p, hsa-miR-4282, hsa-miR-7113-5p, hsa-miR-4710, hsa-miR-519c-3p, hsa-miR-6821-3p, hsa-miR-3941, hsa-miR-548y,
hsa-miR-320e, hsa-miR-558, hsa-miR-6888-5p, hsa-miR-32-3p, hsa-miR-513a-3p, hsa-miR-224-5p, hsa-miR-4287, hsa-miR-26b-5p, hsa-miR-5006-3p, hsa-let-7c-5p, hsa-miR-619-5p, hsa-miR-1587, hsa-miR-7977, hsa-miR-6840-3p, hsa-miR-93-5p, hsa-miR-4741, hsa-miR-126-3p, hsa-miR-3675-3p, hsa-miR-513b-3p, hsa-miR-6073, hsa-miR-500b-3p, hsa-miR-4436b-3p, hsa-miR-4473, hsa-miR-548h-3p, hsa-miR-4731-5p,
hsa-miR-4656, hsa-miR-4321, hsa-miR-4647, hsa-miR-598-3p, hsa-miR-449b-5p, hsa-miR-378c, hsa-miR-3911, hsa-miR-4441, hsa-miR-4489, hsa-miR-342-3p, hsa-miR-1244, hsa-miR-18a-5p, hsa-miR-374b-3p, hsa-miR-1538, hsa-miR-4682, hsa-miR-4731-3p, hsa-miR-548ax, hsa-miR-548ae-3p, hsa-miR-1226-3p, hsa-miR-6794-5p, hsa-miR-5186, hsa-miR-7153-5p, hsa-miR-4649-3p, hsa-miR-194-3p, hsa-miR-6511a-3p,
hsa-miR-6849-3p, hsa-miR-4439, hsa-miR-6129, hsa-miR-6742-3p, hsa-miR-6731-5p, hsa-miR-4524b-5p, hsa-miR-6508-5p, hsa-miR-6848-3p, hsa-miR-4797-5p, hsa-miR-6086, hsa-miR-3929, hsa-miR-4796-3p, hsa-miR-4261, hsa-miR-4454, hsa-miR-4793-5p, hsa-miR-7975, hsa-miR-6787-3p, hsa-miR-655-3p, hsa-miR-486-5p, hsa-miR-429, hsa-miR-6507-3p, hsa-miR-23a-3p, hsa-miR-6715b-5p, hsa-miR-4801, hsa-miR-8075,
hsa-miR-4420, hsa-miR-6126, hsa-miR-6080, hsa-miR-129-5p, hsa-miR-4485-5p, hsa-miR-450a-2-3p, hsa-miR-10b-3p, hsa-miR-5582-5p, hsa-miR-371b-5p, hsa-miR-181d-5p, hsa-miR-5690, hsa-miR-633, hsa-miR-6852-3p, hsa-miR-3678-3p, hsa-miR-494-3p, hsa-miR-4742-5p, hsa-miR-320b, hsa-miR-4695-3p, hsa-miR-6771-5p, hsa-miR-99a-3p, hsa-miR-9-5p, hsa-miR-4671-5p, hsa-miR-548ay-5p, hsa-miR-892a, hsa-miR-4306,
hsa-miR-3163, hsa-miR-5087, hsa-miR-3689b-3p, hsa-miR-4722-3p, hsa-miR-6793-5p, hsa-miR-6782-5p, hsa-miR-499b-5p, hsa-miR-599, hsa-miR-362-3p, hsa-miR-504-5p, hsa-let-7g-3p, hsa-miR-222-3p, hsa-miR-6771-3p, hsa-miR-34a-3p, hsa-miR-758-5p, hsa-miR-548l, hsa-miR-4789-3p, hsa-miR-367-3p, hsa-miR-1825, hsa-miR-369-3p, hsa-miR-3150b-3p, hsa-miR-6811-3p, hsa-miR-4793-3p, hsa-miR-490-3p, hsa-miR-452-5p,
hsa-miR-4688, hsa-miR-3978, hsa-miR-1227-5p, hsa-miR-3145-3p, hsa-miR-6863, hsa-miR-4708-3p, hsa-miR-23b-3p, hsa-miR-1208, hsa-miR-210-3p, hsa-miR-23c, hsa-miR-3065-5p, hsa-miR-4720-3p, hsa-miR-6071, hsa-miR-6856-5p, hsa-miR-7-1-3p, hsa-miR-654-3p, hsa-miR-7973, hsa-miR-3149, hsa-miR-378b, hsa-miR-512-3p, hsa-miR-1297, hsa-miR-24-3p, hsa-miR-2392, hsa-miR-8080, hsa-miR-3074-3p,
hsa-miR-218-5p, hsa-miR-340-3p, hsa-miR-524-3p, hsa-miR-186-3p, hsa-miR-505-3p, hsa-miR-937-5p, hsa-miR-4255, hsa-miR-571, hsa-miR-1225-3p, hsa-miR-4757-5p, hsa-miR-2276-3p, hsa-miR-520c-3p, hsa-miR-3652, hsa-miR-4800-5p, hsa-miR-6762-3p, hsa-miR-4716-3p, hsa-miR-3152-5p, hsa-miR-1909-3p, hsa-miR-873-3p, hsa-miR-375-3p, hsa-miR-6796-3p, hsa-miR-548at-5p, hsa-miR-1972, hsa-miR-3173-3p, hsa-miR-4775,
hsa-miR-6512-3p, hsa-miR-6760-3p, hsa-miR-423-3p, hsa-miR-297, hsa-miR-6743-5p, hsa-miR-4525, hsa-miR-122b-3p, hsa-miR-6819-3p, hsa-miR-1271-3p, hsa-miR-4675, hsa-miR-433-5p, hsa-miR-548j-3p, hsa-miR-345-5p, hsa-miR-1182, hsa-let-7a-5p, hsa-miR-449a, hsa-miR-6797-5p, hsa-miR-200c-3p, hsa-miR-3691-3p, hsa-miR-1306-5p, hsa-miR-8078, hsa-miR-8084, hsa-miR-548g-5p, hsa-miR-302a-3p, hsa-miR-3689d,
hsa-miR-5585-5p, hsa-miR-92a-2-5p, hsa-miR-770-5p, hsa-miR-6829-3p, hsa-miR-539-3p, hsa-miR-8058, hsa-miR-762, hsa-miR-8076, hsa-miR-4492, hsa-miR-508-5p, hsa-miR-185-5p, hsa-miR-6765-3p, hsa-miR-580-3p, hsa-miR-3613-3p, hsa-miR-381-3p, hsa-miR-1321, hsa-miR-4762-5p, hsa-miR-6817-3p, hsa-miR-4692, hsa-miR-548ah-3p, hsa-miR-4677-3p, hsa-miR-3976, hsa-miR-5002-3p, hsa-miR-374a-5p, hsa-miR-4664-5p,
hsa-miR-509-3p, hsa-miR-9500, hsa-miR-4665-5p, hsa-miR-891a-3p, hsa-miR-3190-5p, hsa-miR-3679-3p, hsa-miR-4704-5p, hsa-miR-181a-5p, hsa-miR-513a-5p, hsa-miR-137-3p, hsa-miR-1275, hsa-miR-146b-5p, hsa-miR-214-5p, hsa-miR-1915-3p, hsa-miR-1258, hsa-miR-3152-3p, hsa-miR-2053, hsa-miR-506-5p, hsa-miR-584-3p, hsa-miR-203a-3p, hsa-miR-3620-5p, hsa-miR-380-3p, hsa-miR-335-3p, hsa-miR-4257, hsa-miR-217-5p,
hsa-miR-155-5p, hsa-miR-6134, hsa-miR-675-3p, hsa-miR-4712-3p, hsa-miR-4679, hsa-miR-4706, hsa-miR-133a-3p, hsa-miR-377-5p, hsa-miR-548j-5p, hsa-miR-378i, hsa-miR-590-5p, hsa-miR-520g-3p, hsa-miR-548ae-5p, hsa-miR-663a, hsa-miR-496, hsa-miR-6836-3p, hsa-miR-3926, hsa-miR-4722-5p, hsa-miR-548c-5p, hsa-miR-6810-5p, hsa-miR-4447, hsa-miR-30d-5p, hsa-miR-1468-5p, hsa-miR-370-5p, hsa-miR-4729,
hsa-miR-5680, hsa-miR-5003-5p, hsa-miR-548as-5p, hsa-miR-181c-3p, hsa-miR-212-3p, hsa-miR-378a-3p, hsa-miR-6852-5p, hsa-miR-6751-5p, hsa-miR-18a-3p, hsa-miR-4770, hsa-miR-7847-3p, hsa-miR-449b-3p, hsa-miR-519d-5p, hsa-miR-300, hsa-miR-381-5p, hsa-miR-4760-3p, hsa-miR-3605-5p, hsa-miR-5001-5p, hsa-miR-149-5p, hsa-miR-130a-5p, hsa-miR-6879-5p, hsa-miR-4789-5p, hsa-miR-548o-5p, hsa-miR-147a, hsa-miR-3685,
hsa-miR-219a-1-3p, hsa-miR-660-3p, hsa-miR-4646-3p, hsa-miR-3143, hsa-miR-3692-3p, hsa-miR-6757-3p, hsa-miR-6784-3p, hsa-miR-1252-3p, hsa-miR-125b-5p, hsa-miR-5692a, hsa-miR-595, hsa-miR-6130, hsa-miR-6772-5p, hsa-miR-502-5p, hsa-miR-6779-5p, hsa-miR-7153-3p, hsa-miR-4467, hsa-miR-30b-5p, hsa-miR-342-5p, hsa-miR-8064, hsa-miR-607, hsa-miR-6502-5p, hsa-miR-1304-5p, hsa-miR-6873-5p, hsa-miR-199a-5p,
hsa-miR-4755-5p, hsa-miR-486-3p, hsa-miR-29b-2-5p, hsa-miR-6894-5p, hsa-miR-4325, hsa-miR-2114-5p, hsa-let-7e-3p, hsa-miR-5692b, hsa-miR-6505-5p, hsa-miR-4635, hsa-miR-3155b, hsa-miR-4639-3p, hsa-miR-4295, hsa-miR-625-5p, hsa-miR-330-3p, hsa-miR-93-3p, hsa-miR-6799-5p, hsa-miR-4477a, hsa-miR-3140-3p, hsa-miR-6789-3p, hsa-miR-6797-3p, hsa-miR-7110-3p, hsa-miR-6511b-3p, hsa-miR-21-5p, hsa-miR-296-3p,
hsa-miR-5701, hsa-miR-29b-1-5p, hsa-let-7g-5p, hsa-let-7f-5p, hsa-miR-2116-3p, hsa-miR-6868-5p, hsa-miR-320a-3p, hsa-miR-5000-5p, hsa-miR-5589-5p, hsa-miR-371a-5p, hsa-miR-215-5p, hsa-miR-4445-5p, hsa-miR-3655, hsa-miR-6884-5p, hsa-miR-4768-3p, hsa-miR-548ab, hsa-miR-221-3p, hsa-miR-2054, hsa-miR-6809-3p, hsa-miR-499b-3p, hsa-miR-6734-5p, hsa-miR-1247-3p, hsa-miR-548n, hsa-miR-4524a-3p, hsa-miR-7112-3p,
hsa-miR-6820-5p, hsa-miR-142-3p, hsa-miR-4756-3p, hsa-miR-4446-5p, hsa-miR-4510, hsa-miR-361-3p, hsa-miR-450b-5p, hsa-miR-6778-3p, hsa-miR-4747-5p, hsa-miR-25-3p, hsa-miR-5196-3p, hsa-miR-4764-3p, hsa-miR-636, hsa-miR-96-5p, hsa-miR-4537, hsa-miR-302c-5p, hsa-miR-132-3p, hsa-miR-151a-5p, hsa-miR-6866-5p, hsa-miR-6512-5p, hsa-miR-3186-3p, hsa-miR-590-3p, hsa-miR-631, hsa-miR-4751, hsa-miR-3937,
hsa-miR-372-5p, hsa-miR-1296-5p, hsa-let-7a-2-3p, hsa-miR-3944-5p, hsa-miR-1224-3p, hsa-miR-4999-3p, hsa-miR-130b-3p, hsa-miR-4270, hsa-miR-4653-3p, hsa-miR-6879-3p, hsa-miR-769-5p, hsa-miR-4734, hsa-miR-4433b-5p, hsa-miR-520e-3p, hsa-miR-6736-3p, hsa-miR-3130-3p, hsa-miR-6727-3p, hsa-miR-4767, hsa-miR-6758-5p, hsa-miR-6827-3p, hsa-miR-4743-5p, hsa-miR-4290, hsa-miR-4667-3p, hsa-miR-6752-5p, hsa-miR-3614-5p,
hsa-miR-4480, hsa-miR-26a-5p, hsa-miR-507, hsa-miR-6780b-5p, hsa-miR-122-5p, hsa-miR-575, hsa-miR-624-3p, hsa-miR-4481, hsa-miR-4697-3p, hsa-miR-30b-3p, hsa-miR-1827, hsa-miR-519d-3p, hsa-miR-4690-3p, hsa-miR-1470, hsa-miR-6791-5p, hsa-miR-6507-5p, hsa-miR-17-5p, hsa-miR-5580-3p, hsa-miR-425-5p, hsa-miR-4764-5p, hsa-miR-4263, hsa-miR-6753-5p, hsa-miR-200a-3p, hsa-miR-548am-3p, hsa-miR-1285-3p,
hsa-miR-384, hsa-miR-5703, hsa-miR-151a-3p, hsa-miR-130b-5p, hsa-miR-4424, hsa-miR-548i, hsa-miR-548d-3p, hsa-miR-5587-3p, hsa-miR-3686, hsa-miR-5004-5p, hsa-miR-203b-3p, hsa-miR-4691-3p, hsa-miR-4487, hsa-miR-605-3p, hsa-miR-6721-5p, hsa-miR-510-3p, hsa-miR-298, hsa-miR-34a-5p, hsa-miR-216b-5p, hsa-miR-1233-5p, hsa-miR-3157-5p, hsa-miR-4723-3p, hsa-miR-4269, hsa-miR-3183, hsa-miR-10b-5p,
hsa-miR-187-5p, hsa-miR-192-5p, hsa-let-7e-5p, hsa-miR-548b-5p, hsa-miR-622, hsa-miR-584-5p, hsa-miR-4736, hsa-miR-335-5p, hsa-miR-6131, hsa-miR-7112-5p, hsa-miR-8082, hsa-miR-3927-3p, hsa-miR-374b-5p, hsa-miR-1976, hsa-miR-3665, hsa-miR-7703, hsa-miR-4763-3p, hsa-miR-6787-5p, hsa-miR-329-3p, hsa-miR-144-3p, hsa-miR-3680-5p, hsa-miR-4742-3p, hsa-miR-6805-3p, hsa-miR-6744-5p, hsa-miR-3681-5p,
hsa-miR-4514, hsa-miR-4278, hsa-miR-8067, hsa-miR-182-5p, hsa-miR-888-5p, hsa-miR-1264, hsa-miR-23a-5p, hsa-miR-106b-5p, hsa-miR-15b-5p, hsa-miR-106a-3p, hsa-miR-6884-3p, hsa-miR-186-5p, hsa-miR-6816-5p, hsa-miR-5695, hsa-miR-6083, hsa-miR-548b-3p, hsa-miR-191-5p, hsa-miR-6849-5p, hsa-miR-6728-5p, hsa-miR-4678, hsa-miR-31-5p, hsa-miR-6132, hsa-miR-3175, hsa-miR-4308, hsa-miR-6795-5p,
hsa-miR-4252, hsa-miR-5589-3p, hsa-miR-1343-3p, hsa-miR-139-3p, hsa-miR-302d-5p, hsa-miR-431-5p, hsa-miR-378a-5p, hsa-miR-6074, hsa-miR-4668-5p, hsa-miR-15a-5p, hsa-miR-4323, hsa-miR-98-5p, hsa-miR-373-5p, hsa-miR-3065-3p, hsa-miR-153-3p, hsa-miR-4267, hsa-miR-6514-3p, hsa-miR-505-5p, hsa-miR-8066, hsa-miR-6739-5p, hsa-miR-6867-5p, hsa-miR-6869-5p, hsa-miR-7160-5p, hsa-miR-28-5p, hsa-miR-4493,
hsa-miR-539-5p, hsa-miR-6760-5p, hsa-miR-570-3p, hsa-miR-8089, hsa-miR-939-3p, hsa-miR-1301-5p, hsa-miR-1266-5p, hsa-miR-215-3p, hsa-miR-34b-5p, hsa-miR-4662a-5p, hsa-miR-3616-5p, hsa-miR-4721, hsa-miR-8485, hsa-miR-7111-5p, hsa-miR-6769b-3p, hsa-miR-6890-3p, hsa-miR-7110-5p, hsa-miR-3153, hsa-miR-4328, hsa-miR-4455, hsa-miR-378d, hsa-miR-1224-5p, hsa-miR-3202, hsa-miR-3934-3p, hsa-miR-1226-5p,
hsa-miR-6864-3p, hsa-miR-199a-3p, hsa-miR-193b-3p, hsa-miR-92a-1-5p, hsa-miR-4534, hsa-miR-26a-1-3p, hsa-miR-548au-5p, hsa-miR-6878-5p, hsa-miR-638, hsa-miR-651-3p, hsa-miR-125a-3p, hsa-miR-99b-5p, hsa-miR-5007-5p, hsa-miR-6847-3p, hsa-miR-374c-5p, hsa-miR-3611, hsa-miR-3174, hsa-miR-5698, hsa-miR-208b-5p, hsa-miR-544b, hsa-miR-5694, hsa-miR-767-3p, hsa-miR-4260, hsa-miR-1255b-5p, hsa-miR-6825-5p,
hsa-miR-488-3p, hsa-miR-296-5p, hsa-miR-3115, hsa-miR-6780a-5p, hsa-miR-301b-3p, hsa-miR-7-5p, hsa-miR-3119, hsa-miR-497-5p, hsa-miR-7855-5p, hsa-miR-4256, hsa-miR-4725-3p, hsa-miR-548p, hsa-miR-143-3p, hsa-miR-765, hsa-miR-548ak, hsa-miR-192-3p, hsa-miR-6880-5p, hsa-miR-515-5p, hsa-miR-3606-5p, hsa-miR-1180-5p, hsa-miR-6828-3p, hsa-miR-4699-3p, hsa-miR-635, hsa-miR-5100, hsa-miR-760,
hsa-miR-4277, hsa-miR-20b-3p, hsa-miR-181c-5p, hsa-miR-525-3p, hsa-miR-4645-3p, hsa-miR-5571-3p, hsa-miR-892c-5p, hsa-miR-6740-3p, hsa-miR-4276, hsa-miR-1228-3p, hsa-miR-616-5p, hsa-miR-4464, hsa-miR-6829-5p, hsa-miR-6835-5p, hsa-miR-4268, hsa-miR-7154-3p, hsa-miR-6763-5p, hsa-miR-1180-3p, hsa-miR-766-5p, hsa-miR-1207-5p, hsa-miR-18b-5p, hsa-miR-4254, hsa-miR-6843-3p, hsa-miR-3148, hsa-miR-124-3p,
hsa-miR-759, hsa-miR-6858-3p, hsa-miR-934, hsa-miR-92b-3p, hsa-miR-3147, hsa-miR-5197-5p, hsa-miR-30d-3p, hsa-miR-567, hsa-miR-4728-5p, hsa-miR-3137, hsa-miR-548z, hsa-miR-4294, hsa-miR-3682-3p, hsa-miR-548am-5p, hsa-miR-1260b, hsa-miR-193a-5p, hsa-miR-6722-3p, hsa-miR-2681-5p, hsa-miR-6833-5p, hsa-miR-3922-5p, hsa-miR-4667-5p, hsa-miR-190a-3p, hsa-miR-4469, hsa-miR-7854-3p, hsa-miR-4434,
hsa-miR-603, hsa-miR-204-5p, hsa-miR-4795-3p, hsa-miR-6878-3p, hsa-miR-769-3p, hsa-miR-2110, hsa-miR-7851-3p, hsa-miR-214-3p, hsa-miR-196a-5p, hsa-miR-6778-5p, hsa-miR-4271, hsa-miR-6766-5p, hsa-miR-3124-3p, hsa-miR-4745-3p, hsa-miR-6781-5p, hsa-miR-657, hsa-miR-6857-5p, hsa-miR-424-5p, hsa-miR-4450, hsa-miR-5691, hsa-miR-524-5p, hsa-miR-665, hsa-miR-3529-3p, hsa-miR-4253, hsa-miR-4756-5p,
hsa-miR-106a-5p, hsa-miR-27b-3p, hsa-miR-1262, hsa-miR-126-5p, hsa-miR-4772-3p, hsa-miR-423-5p, hsa-miR-6882-5p, hsa-miR-1278, hsa-miR-378e, hsa-miR-3945, hsa-miR-1294, hsa-miR-3606-3p, hsa-miR-195-5p, hsa-miR-548aj-5p, hsa-miR-1273h-5p, hsa-miR-548at-3p, hsa-miR-664b-3p, hsa-miR-1303, hsa-miR-4676-3p, hsa-miR-6836-5p, hsa-miR-134-5p, hsa-miR-1304-3p, hsa-miR-4724-3p, hsa-miR-548x-5p, hsa-miR-8055,
hsa-miR-125a-5p, hsa-miR-3919, hsa-miR-4322, hsa-miR-4265, hsa-miR-6862-5p, hsa-miR-4748, hsa-miR-4786-5p, hsa-miR-5692c, hsa-miR-5011-5p, hsa-miR-30e-5p, hsa-miR-422a, hsa-miR-1301-3p, hsa-miR-548h-5p, hsa-miR-33a-3p, hsa-miR-4650-5p, hsa-miR-5588-3p, hsa-miR-6077, hsa-miR-4740-3p, hsa-miR-3135b, hsa-miR-511-5p, hsa-miR-581, hsa-miR-3622a-3p, hsa-miR-3661, hsa-miR-34c-5p, hsa-miR-3155a,
hsa-miR-6764-5p, hsa-miR-6793-3p, hsa-miR-6500-5p, hsa-miR-4704-3p, hsa-miR-204-3p, hsa-miR-4458, hsa-miR-1265, hsa-miR-5696, hsa-miR-548d-5p, hsa-miR-943, hsa-miR-378h, hsa-miR-548ac, hsa-miR-302c-3p, hsa-miR-21-3p, hsa-miR-4671-3p, hsa-miR-545-5p, hsa-miR-766-3p, hsa-miR-128-3p, hsa-miR-6735-5p, hsa-miR-6791-3p, hsa-miR-6733-5p, hsa-miR-6505-3p, hsa-miR-6831-5p, hsa-miR-4749-5p, hsa-miR-1343-5p,
hsa-miR-498-5p, hsa-miR-202-3p, hsa-miR-504-3p, hsa-miR-19a-3p, hsa-miR-138-5p, hsa-miR-20b-5p, hsa-miR-4311, hsa-miR-7107-5p, hsa-miR-7843-5p, hsa-miR-500a-5p, hsa-miR-6133, hsa-miR-3609, hsa-miR-612, hsa-miR-4496, hsa-miR-302b-5p, hsa-miR-3189-3p, hsa-miR-5585-3p, hsa-miR-4651, hsa-miR-4531, hsa-miR-519e-5p, hsa-miR-6756-5p, hsa-miR-580-5p, hsa-miR-451b, hsa-miR-5089-5p, hsa-miR-5092,
hsa-miR-548e-5p, hsa-miR-200b-3p, hsa-miR-513c-3p, hsa-miR-4701-5p, hsa-miR-4784, hsa-miR-6892-3p, hsa-miR-1255a, hsa-miR-532-5p, hsa-miR-3934-5p, hsa-miR-642a-5p, hsa-miR-936, hsa-miR-4772-5p, hsa-miR-125b-1-3p, hsa-miR-4758-3p, hsa-miR-4262, hsa-miR-5681a, hsa-miR-101-3p, hsa-miR-32-5p, hsa-miR-548v, hsa-miR-7111-3p, hsa-miR-550a-5p, hsa-miR-6885-3p, hsa-miR-7108-3p, hsa-miR-6818-3p, hsa-miR-5010-5p,
hsa-miR-921, hsa-miR-1289, hsa-miR-150-5p, hsa-miR-103a-3p, hsa-miR-4646-5p, hsa-miR-6781-3p, hsa-miR-331-5p, hsa-miR-573, hsa-miR-133a-5p, hsa-miR-548ao-5p, hsa-miR-4286, hsa-miR-8069, hsa-miR-6773-3p, hsa-miR-6883-5p, hsa-miR-2682-3p, hsa-miR-196b-3p, hsa-miR-3134, hsa-miR-148a-5p, hsa-miR-609, hsa-miR-361-5p, hsa-miR-6770-5p, hsa-miR-5702, hsa-miR-4426, hsa-miR-5693, hsa-miR-6810-3p,
hsa-miR-5196-5p, hsa-miR-3907, hsa-miR-149-3p, hsa-miR-6749-3p, hsa-miR-6767-3p, hsa-miR-3160-3p, hsa-miR-1249-5p, hsa-miR-6873-3p, hsa-miR-7515, hsa-miR-133b, hsa-miR-22-3p, hsa-miR-548s, hsa-miR-3196, hsa-miR-6833-3p, hsa-miR-3188, hsa-miR-218-2-3p, hsa-miR-3154, hsa-miR-744-5p, hsa-miR-1296-3p, hsa-miR-4668-3p, hsa-miR-4739, hsa-let-7d-5p, hsa-miR-6866-3p, hsa-miR-4430, hsa-miR-135b-3p,
hsa-miR-6720-5p, hsa-miR-99b-3p, hsa-miR-4709-3p, hsa-miR-5189-3p, hsa-miR-6870-5p, hsa-miR-6076, hsa-miR-548f-5p, hsa-miR-877-5p, hsa-miR-3180-3p, hsa-miR-7846-3p, hsa-miR-372-3p, hsa-miR-668-5p, hsa-miR-10a-5p, hsa-miR-377-3p, hsa-miR-5689, hsa-miR-28-3p, hsa-miR-4803, hsa-miR-5094, hsa-miR-6807-5p, hsa-miR-520a-3p, hsa-miR-301a-3p, hsa-miR-532-3p, hsa-miR-6814-3p, hsa-miR-6720-3p, hsa-miR-376c-3p,
hsa-miR-2467-3p, hsa-miR-520d-5p, hsa-miR-16-1-3p, hsa-miR-3674, hsa-miR-513b-5p, hsa-miR-4735-3p, hsa-miR-4524a-5p, hsa-miR-8085, hsa-miR-548w, hsa-miR-3162-3p, hsa-miR-4733-3p, hsa-miR-551b-5p, hsa-miR-3689c, hsa-miR-4644, hsa-miR-3664-5p, hsa-miR-3942-3p, hsa-miR-548aq-5p, hsa-miR-511-3p, hsa-miR-1205, hsa-miR-3179, hsa-miR-6789-5p, hsa-miR-3171, hsa-miR-4768-5p, hsa-miR-6872-3p, hsa-miR-3064-5p,
hsa-miR-874-5p, hsa-miR-4438, hsa-miR-7850-5p, hsa-miR-501-5p, hsa-miR-371b-3p, hsa-miR-668-3p, hsa-miR-216a-3p, hsa-miR-6862-3p, hsa-miR-30c-5p, hsa-miR-1908-5p, hsa-miR-3180, hsa-miR-548ay-3p, hsa-miR-4309, hsa-miR-5009-5p, hsa-miR-6776-5p, hsa-miR-4279, hsa-miR-141-3p, hsa-miR-5088-3p, hsa-miR-4498, hsa-miR-548c-3p, hsa-miR-3689a-3p, hsa-miR-5091, hsa-miR-4465, hsa-miR-6499-3p, hsa-miR-153-5p,
hsa-miR-3198, hsa-miR-3138, hsa-miR-1277-5p, hsa-miR-6744-3p, hsa-miR-3973, hsa-miR-155-3p, hsa-miR-8071, hsa-miR-196b-5p, hsa-miR-4666a-5p, hsa-miR-586, hsa-miR-142-5p, hsa-miR-6759-5p, hsa-miR-340-5p, hsa-miR-514b-5p, hsa-miR-3668, hsa-miR-2909, hsa-miR-6813-3p, hsa-miR-7158-3p, hsa-miR-4296, hsa-miR-548bb-3p, hsa-miR-19b-3p, hsa-miR-562, hsa-miR-491-5p, hsa-miR-216b-3p, hsa-miR-7106-3p,
hsa-miR-3612, hsa-let-7b-5p, hsa-miR-373-3p, hsa-miR-7106-5p, hsa-miR-550a-3-5p, hsa-miR-583, hsa-miR-512-5p, hsa-miR-4462, hsa-miR-181b-3p, hsa-miR-6506-5p, hsa-miR-652-3p, hsa-miR-550b-3p, hsa-miR-302e, hsa-miR-185-3p, hsa-miR-7151-3p, hsa-miR-520b-3p, hsa-miR-885-5p, hsa-miR-6802-3p, hsa-miR-30e-3p, hsa-miR-548ah-5p, hsa-miR-548aj-3p, hsa-miR-548ao-3p, hsa-miR-7150, hsa-miR-181a-2-3p, hsa-miR-6834-5p,
hsa-miR-6874-5p, hsa-miR-128-2-5p, hsa-miR-383-3p, hsa-miR-656-3p, hsa-miR-1292-5p, hsa-miR-205-3p, hsa-miR-4685-3p, hsa-miR-485-3p, hsa-miR-4516, hsa-miR-548aq-3p, hsa-miR-6514-5p, hsa-miR-324-5p, hsa-miR-588, hsa-miR-3136-5p, hsa-miR-455-3p, hsa-miR-4737, hsa-miR-548ar-5p, hsa-miR-3663-5p, hsa-miR-6803-5p, hsa-miR-199b-5p, hsa-miR-4707-3p, hsa-miR-3681-3p, hsa-miR-4745-5p, hsa-miR-548an, hsa-miR-4472,
hsa-miR-195-3p, hsa-miR-3118, hsa-miR-4633-3p, hsa-miR-3161, hsa-miR-604, hsa-miR-5002-5p, hsa-miR-520f-3p, hsa-miR-3672, hsa-miR-4448, hsa-miR-1910-3p, hsa-miR-140-3p, hsa-miR-574-5p, hsa-miR-4712-5p, hsa-miR-4500, hsa-miR-6847-5p, hsa-miR-4795-5p, hsa-miR-6513-5p, hsa-let-7i-5p, hsa-miR-3909, hsa-miR-197-3p, hsa-miR-514a-3p, hsa-miR-29a-3p, hsa-miR-128-1-5p, hsa-miR-3654, hsa-miR-548ap-5p,
hsa-miR-6088, hsa-miR-1-3p, hsa-miR-6877-3p, hsa-miR-331-3p, hsa-miR-4693-5p, hsa-miR-4701-3p, hsa-miR-708-3p, hsa-miR-6794-3p, hsa-miR-497-3p, hsa-miR-7114-3p, hsa-miR-376a-2-5p, hsa-miR-6872-5p, hsa-miR-3150a-3p, hsa-miR-4436b-5p, hsa-miR-3159, hsa-miR-564, hsa-miR-518c-3p, hsa-miR-548ad-5p, hsa-miR-6887-5p, hsa-miR-363-3p, hsa-miR-4435, hsa-miR-485-5p, hsa-miR-4283, hsa-miR-122-3p, hsa-miR-874-3p,
hsa-miR-4747-3p, hsa-miR-4676-5p, hsa-miR-3165, hsa-miR-144-5p, hsa-miR-548x-3p, hsa-miR-6746-5p, hsa-miR-5685, hsa-miR-23b-5p, hsa-miR-653-3p, hsa-miR-127-3p, hsa-miR-658, hsa-miR-6808-5p, hsa-miR-543, hsa-miR-4696, hsa-miR-4726-3p, hsa-miR-450b-3p, hsa-miR-3151-5p, hsa-miR-5093, hsa-miR-939-5p, hsa-miR-6774-5p, hsa-miR-2355-5p, hsa-miR-6806-5p, hsa-miR-4318, hsa-miR-4320, hsa-miR-520d-3p,
hsa-miR-7845-5p, hsa-miR-212-5p, hsa-miR-557, hsa-miR-6516-5p, hsa-miR-4474-5p, hsa-miR-2113, hsa-miR-5571-5p, hsa-miR-548aw, hsa-miR-4632-5p, hsa-miR-4752, hsa-miR-6776-3p, hsa-miR-5700, hsa-miR-6893-5p, hsa-miR-3925-3p, hsa-miR-4324, hsa-miR-483-3p, hsa-miR-552-3p, hsa-miR-1178-5p, hsa-miR-675-5p, hsa-miR-6851-5p, hsa-miR-548q, hsa-miR-346, hsa-miR-3616-3p, hsa-miR-619-3p, hsa-miR-208a-5p,
hsa-miR-520h, hsa-miR-5683, hsa-miR-103a-2-5p, hsa-miR-6783-3p, hsa-miR-130a-3p, hsa-miR-25-5p, hsa-miR-4316, hsa-miR-6818-5p, hsa-miR-431-3p, hsa-miR-1183, hsa-miR-5697, hsa-miR-4284, hsa-miR-3123, hsa-miR-4463, hsa-miR-7844-5p, hsa-miR-6509-3p
